# Ebstein-Bezieau neurodevelopmental syndrome

Organism: Mus musculus
Source: Alliance of Genome Resources disease annotations
Evidence codes: IEA electronic annotation

A autosomal dominant intellectual developmental disorder characterized by neurodevelopmental delay, intellectual disability, and varying congenital malformations, most commonly skeletal and cardiac, that has material basis in heterozygous mutation in the PSMC3 gene on chromosome 11p13.

Associated genes (1):
- Psmc3 (proteasome (prosome, macropain) 26S subunit, ATPase 3): implicated via orthology, IEA based on PSMC3 (Hsa)

Identifier: DOID:0070693
Parent terms: is a autosomal dominant intellectual developmental disorder
